# engulfment of apoptotic cell

Organism: Homo sapiens
Source: Gene Ontology annotations
Aspect: biological process
Evidence codes: IBA biological aspect of ancestor; IDA direct assay; IEA electronic annotation; IMP mutant phenotype; ISS sequence or structural similarity

The removal of the apoptotic cell by phagocytosis, by a neighboring cell or by a phagocyte.

Genes annotated directly (9):
- ADGRB1 (adhesion G protein-coupled receptor B1): involved in, IMP PMID:24509909; ISS; IBA; IEA
- BECN1 (beclin 1): involved in, IEA
- MEGF10 (multiple EGF like domains 10): involved in, ISS; IBA
- RAC1 (Rac family small GTPase 1): involved in, IEA
- THBS1 (thrombospondin 1): involved in, IDA PMID:16882710
- XKR4 (XK related 4): involved in, IBA
- XKR6 (XK related 6): involved in, IBA
- XKR7 (XK related 7): involved in, IBA
- XKR8 (XK related 8): involved in, IDA PMID:23845944; IBA; IEA

Identifier: GO:0043652
Synonyms: engulfment of apoptotic cell corpse; engulfment of cell corpse
Parent terms: is a phagocytosis, engulfment; part of apoptotic cell clearance
